antibiotic metabolic process
Rattus norvegicus, Gene Ontology annotations

The chemical reactions and pathways involving an antibiotic, a substance produced by or derived from certain fungi, bacteria, and other organisms, that can destroy or inhibit the growth of other microorganisms.

Identifier: GO:0016999
Synonyms: antibiotic metabolism
Parent terms: is a metabolic process
Aspect: biological process
Evidence codes: IEA electronic annotation; IMP mutant phenotype; ISO sequence orthology; ISS sequence or structural similarity

Genes annotated directly (2):
- Abcc2 (ATP binding cassette subfamily C member 2): involved in, IMP PMID:18638490
- Dpep1 (dipeptidase 1): involved in, ISS; IEA; ISO
